Organism: Homo sapiens
Source: ChEA3, GTEx co-expression library
Content: the 300 genes whose expression follows the factor's most closely across GTEx samples

Co-expressed genes (300):
CTDSPL2 ZNF791 PHC3 NPAT UHRF2 CEP120 PHF3 ZNF665 SCAF8 ZKSCAN8 SP3 DENND6A NIPBL KMT2E TENT2 SIN3A PHIP ZC3H7A ZNF627 EPC2 ZNF699 ZNF12 NUP54 ZSCAN12 ARID4B
ERCC6L2 VPS13B CWC22 SHPRH BCLAF1 BOD1L1 ZNF224 RBM27 LATS1 POT1 PIK3CA POLK ANKRA2 FAM76B RSF1 CREB1 CENPC TAF2 MIER1 TAF1 ARNT BICRAL NUP160 ZNF333 METTL14
ARID4A PPIL4 ATXN3 TMSB15B CRTC3 DENND4C CFAP97 ROCK1 NEMP1 WASHC4 PPIG ZNF850 ZNF148 XRN1 FTX MIEN1 DDX50 LSM14A ZNF14 TRIM4 STAG2 STAG1 FBXL3 SLC71A1 SENP6
TXNL4A BNIP2 AEBP2 KHDRBS1 COA3 ATP11C CREBRF SENP7 CWF19L2 LRCH1 RBM43 ADAMTS9-AS2 ZNF548 PIBF1 ING3 MED13L MED30 JMJD1C RAP1B U2SURP INPP5B LENG8-AS1 NUP153 ZMYM5 PAN3
WDFY1 CCDC50 FHIP2A RO60 MED17 ANKRD36B SRSF10 ZNF567 ZNF611 SCAF11 DEK BTAF1 TTC32 SP100 ZNF442 ATRX GON4L ZNF26 RICTOR BRWD3 SMARCE1 UBR5 MAML2 VGLL4 SMC5
HMGN4 BDP1 CCNT1 IFT52 ATP5MF ZNF345 TRIM33 EPC1 SPEN SEC14L1P1 ATF7 DIS3 TUBGCP3 TBC1D2B HNRNPA0 PMS2P3 ZNF322 THUMPD2 SNX2 NDUFA3 ZNF354B AGPAT3 HSPBP1 PTGES2 NF2
COX4I1 ZNF654 NFAT5 ZNF45 ZNF845 MRPL27 FUBP1 SYF2 RIC1 ALMS1-IT1 PDS5B NDUFS3 MAP7D3 SETD2 SSU72 WRN EEF1A1 CEP44 ZNF292 MRE11 CPSF6 FNBP4 YKT6 STK3 NUDT14
MAML1 ZNF597 ZNF155 CNTLN DDX18 ZNF347 HDX RBMS3 UBE2Q2P1 PARP11 SWAP70 NUP107 UROS MYLIP HLA-F-AS1 TASOR SRRM1 TRDMT1 LAGE3 ZNF766 SUZ12 UVRAG ECD ATP5MJ MYSM1
EBF1 ZNF559 PBRM1 KMT2A CHD1 DCAF16 CDK12 UBXN7 ZNF343 ZNF649 SMAD4 ZCCHC7 ZSCAN25 ZNF670-ZNF695 C6orf136 ARHGAP31-AS1 ZBED5 ZNF500 SEC24B CASP12 NR2F2-AS1 ZNF852 EPN1 ZNF134 MBNL1
EMSY TMEM9B CEP135 ZEB1-AS1 VIRMA JAK2 CREBZF SETDB1 ZNF383 MED23 PRIMPOL KLF7 EVC2 HPS3 C1orf122 MON1A CREBBP ZNF43 RYK UQCR10 BTN2A1 ARHGAP17 NPHP3 TRUB2 ANKRD36
HELQ PRKD3 RSBN1 ELF1 MIB1 GABPA SIRT1 PRKAA1 GINM1 MCM9 RBL2 TULP3 CDC73 ZXDA TIMP2 ATP6V1D NONO SS18 MBD3 LINC00630 ARL13B ZNF66 RASA1 CNOT2 PPP4R3A
DESI1 PRRC2C MED12 MANEA-DT LSM4 UTRN ZNF705EP SPOPL METTL16 SETBP1 MAP2K2 LSM8 WSB2 PRP4K TUSC2 NEMP2 KIAA1328 AQR YTHDC2 CLCN3 PRPF40A UBE2M CYBRD1 FAM91A1 ZNF718

Transcription factor: ZNF136 (zinc finger protein 136)
